Organism: Rattus norvegicus
Source: Rat Genome Database disease ontology annotations
Evidence codes: ISO sequence orthology

Genes annotated directly (1):
- Abcg8 (ATP binding cassette subfamily G member 8): ISO from CTD; ISO from OMIM; ISO from ClinVar PMID:11099417

Disease: Gallbladder Disease 4
Identifier: DOID:9005000
Synonyms: GBD4
Parent terms: is a gallbladder disease
